# regulation of autophagy of mitochondrion

Organism: Sus scrofa
Source: Gene Ontology annotations
Aspect: biological process
Evidence codes: IEA electronic annotation

Any process that modulates the frequency, rate or extent of mitochondrion degradation by an autophagic process.

Genes annotated directly (1):
- HTRA2 (HtrA serine peptidase 2): involved in, IEA

Further genes annotated to more specific terms (28):
AMBRA1, ATP5IF1, BNIP3L, CAMKK2, CDC37, CTTN, DELE1, EIF2AK1, FBXW7, FGD4, FKBP8, GDF1, GSK3A, HDAC6, HK2, HTT, MUL1, PARL, PINK1, PPTC7, SLC25A4, SLC25A5, SREBF1, TOMM7, TSPO,
UBE2A, USP30, VPS13C

Identifier: GO:1903146
Parent terms: is a regulation of autophagy
Regulates: regulates autophagy of mitochondrion
Child terms with annotated genes: regulation of mitophagy (28); negative regulation of autophagy of mitochondrion (6); positive regulation of autophagy of mitochondrion (16)
